Organism: Homo sapiens
Source: Orphanet rare diseases and associated genes

Associated genes (1):
- GPC4 (glypican 4): disease-causing germline mutation(s), PMID:30982611

Disease: Keipert syndrome
A rare multiple congenital anomalies syndrome characterized by facial dysmorphism (hypertelorism, broad and high nasal bridge, depressed nasal ridge, short columella, underdeveloped maxilla, and prominent cupid-bow upper lip vermillion), mild to severe congenital sensorineural hearing loss, and skeletal abnormalities consisting of brachytelephalangy and broad thumbs and halluces with large, rounded epiphyses. Additional manifestations that have been reported include pulmonary valve stenosis, voice hoarseness and renal agenesis.
Identifier: ORPHA:2662
Parent terms: is a Multiple congenital anomalies/dysmorphic syndrome-intellectual disability; is a Multiple congenital anomalies/dysmorphic syndrome without intellectual disability; is a Genetic multiple congenital anomalies/dysmorphic syndrome-intellectual disability; is a Genetic multiple congenital anomalies/dysmorphic syndrome without intellectual disability
